positive regulation of mitotic spindle elongation
Caenorhabditis elegans, Gene Ontology annotations

Any process that activates or increases the frequency, rate or extent of mitotic spindle elongation.

Identifier: GO:1902846
Synonyms: positive regulation of spindle elongation during mitosis; up regulation of mitotic spindle elongation; up regulation of spindle elongation during mitosis; up-regulation of mitotic spindle elongation; up-regulation of spindle elongation during mitosis; upregulation of mitotic spindle elongation
Parent terms: is a regulation of mitotic spindle elongation; is a positive regulation of mitotic sister chromatid segregation
Regulates: positively regulates mitotic spindle elongation
Aspect: biological process
Evidence codes: IMP mutant phenotype

Genes annotated directly (1):
- atx-2 (Ataxin-2 homolog;Sm domain-containing protein): involved in, IMP PMID:27689799
